intracellular canaliculus (GO:0046691)
Homo sapiens, miEAA, GO Annotations indirect mature

microRNAs (16):
hsa-miR-4307 hsa-miR-4700-3p hsa-miR-4433b-3p hsa-miR-6504-3p hsa-miR-4433a-3p hsa-miR-3074-5p hsa-miR-6807-5p hsa-miR-449b-3p hsa-miR-4745-3p hsa-miR-7152-5p hsa-miR-1538 hsa-miR-6720-3p hsa-miR-33a-5p hsa-miR-1266-3p hsa-miR-7151-3p hsa-miR-138-2-3p
